O-phospho-L-serine:2-oxoglutarate transaminase activity
Aspergillus nidulans FGSC A4, Gene Ontology annotations

Catalysis of the reaction: O-phospho-L-serine + 2-oxoglutarate = 3-phosphonooxypyruvate + L-glutamate.

Identifier: GO:0004648
Synonyms: O-phospho-L-serine:2-oxoglutarate aminotransferase activity
Parent terms: is a transaminase activity
Aspect: molecular function
Evidence codes: IBA biological aspect of ancestor; IEA electronic annotation

Genes annotated directly (1):
- ANIA_10298 (O-phospho-L-serine:2-oxoglutarate transaminase): enables, IBA; IEA
